# PMC1273632-gb-2005-6-8-r65-S1.xls-Suppl Table 1B Down-regulated-Unnamed 1

Organism: Homo sapiens
Source: Enrichr library Rummagene signatures
Set type: gene sets mined from supplementary tables of open-access papers
Resource: https://rummagene.com/

Labelled down (145):
- ADD3 (adducin 3)
- DGCR2 (DiGeorge syndrome critical region gene 2)
- GNA11 (G protein subunit alpha 11)
- NDRG1 (N-myc downstream regulated 1)
- ELF2 (E74 like ETS transcription factor 2)
- CCND2 (cyclin D2)
- TSC22D1 (TSC22 domain family member 1)
- CTSD (cathepsin D)
- MICOS10-NBL1 (MICOS10-NBL1 readthrough)
- ZNF148 (zinc finger protein 148)
- IFITM2 (interferon induced transmembrane protein 2)
- MGP (matrix Gla protein)
- INSR (insulin receptor)
- EPHB4 (EPH receptor B4)
- PTGDS (prostaglandin D2 synthase)
- MGST2 (microsomal glutathione S-transferase 2)
- DLX4 (distal-less homeobox 4)
- OS9 (OS9 endoplasmic reticulum lectin)
- SPTBN1 (spectrin beta, non-erythrocytic 1)
- ZFP36 (ZFP36 zinc finger CCCH-type)
- NCOA1 (nuclear receptor coactivator 1)
- DPP6 (dipeptidyl peptidase like 6)
- SOD3 (superoxide dismutase 3)
- CCSER2 (coiled-coil serine rich protein 2)
- C1S (complement C1s)
- CD81 (CD81 molecule)
- DPYSL2 (dihydropyrimidinase like 2)
- NFIB (nuclear factor I B)
- MYH9 (myosin heavy chain 9)
- IRF9 (interferon regulatory factor 9)
- IFITM3 (interferon induced transmembrane protein 3)
- TRO (trophinin)
- KLF9 (KLF transcription factor 9)
- VEZF1 (vascular endothelial zinc finger 1)
- GDI1 (GDP dissociation inhibitor 1)
- TEK (TEK receptor tyrosine kinase)
- SORL1 (sortilin related receptor 1)
- GTF3C1 (general transcription factor IIIC subunit 1)
- HLF (HLF transcription factor, PAR bZIP family member)
- PCDHGC3 (protocadherin gamma subfamily C, 3)
- BRD3 (bromodomain containing 3)
- AMT (aminomethyltransferase)
- FTO (FTO alpha-ketoglutarate dependent dioxygenase)
- IL1R1 (interleukin 1 receptor type 1)
- HSPG2 (heparan sulfate proteoglycan 2)
- UBA7 (ubiquitin like modifier activating enzyme 7)
- ITPK1 (inositol-tetrakisphosphate 1-kinase)
- ATF6B (activating transcription factor 6 beta)
- TSC22D3 (TSC22 domain family member 3)
- FAAH (fatty acid amide hydrolase)
- IGFBP5 (insulin like growth factor binding protein 5)
- MGLL (monoglyceride lipase)
- PTPRK (protein tyrosine phosphatase receptor type K)
- SNRPN (small nuclear ribonucleoprotein polypeptide N)
- AFF1 (ALF transcription elongation factor 1)
- DMD (dystrophin)
- HELZ (helicase with zinc finger)
- ACTA2 (actin alpha 2, smooth muscle)
- ARF3 (ARF GTPase 3)
- ITSN1 (intersectin 1)
- CIRBP (cold inducible RNA binding protein)
- KLF6 (KLF transcription factor 6)
- MAPRE2 (microtubule associated protein RP/EB family member 2)
- CHN2 (chimerin 2)
- GALT (galactose-1-phosphate uridylyltransferase)
- VAV2 (vav guanine nucleotide exchange factor 2)
- ALDH6A1 (aldehyde dehydrogenase 6 family member A1)
- RGL2 (ral guanine nucleotide dissociation stimulator like 2)
- APPBP2 (amyloid beta precursor protein binding protein 2)
- LMNA (lamin A/C)
- PBXIP1 (PBX homeobox interacting protein 1)
- TXNIP (thioredoxin interacting protein)
- GSN (gelsolin)
- RCAN2 (regulator of calcineurin 2)
- KDM5D (lysine demethylase 5D)
- PIP4K2B (phosphatidylinositol-5-phosphate 4-kinase type 2 beta)
- FGFR2 (fibroblast growth factor receptor 2)
- TMED10 (transmembrane p24 trafficking protein 10)
- BGN (biglycan)
- MAOB (monoamine oxidase B)
- GOLGB1 (golgin B1)
- JUNB (JunB proto-oncogene, AP-1 transcription factor subunit)
- BCAM (basal cell adhesion molecule (Lutheran blood group))
- PNRC1 (proline rich nuclear receptor coactivator 1)
- NBL1 (NBL1, DAN family BMP antagonist)
- N4BP2L2 (NEDD4 binding protein 2 like 2)
- CTDSP2 (CTD small phosphatase 2)
- ABLIM1 (actin binding LIM protein 1)
- TNFSF10 (TNF superfamily member 10)
- NFKBIA (NFKB inhibitor alpha)
- ATP6AP1 (ATPase H+ transporting accessory protein 1)
- PAK1 (p21 (RAC1) activated kinase 1)
- SNRK (SNF related kinase)
- JUND (JunD proto-oncogene, AP-1 transcription factor subunit)
- SELENOP (selenoprotein P)
- FYN (FYN proto-oncogene, Src family tyrosine kinase)
- THRA (thyroid hormone receptor alpha)
- SMARCA2 (SWI/SNF related BAF chromatin remodeling complex subunit ATPase 2)
- ZFP36L2 (ZFP36 like 2 zinc finger CCCH-type)
- IGFBP4 (insulin like growth factor binding protein 4)
- TNK2 (tyrosine kinase non receptor 2)
- PBX1 (PBX homeobox 1)
- TRIB1 (tribbles pseudokinase 1)
- C1R (complement C1r)
- ADD1 (adducin 1)
- EPHX2 (epoxide hydrolase 2)
- GLUL (glutamate-ammonia ligase)
- ZFP36L1 (ZFP36 like 1 zinc finger CCCH-type)
- GRB10 (growth factor receptor bound protein 10)
- CD34 (CD34 molecule)
- PIK3R3 (phosphoinositide-3-kinase regulatory subunit 3)
- LUM (lumican)
- DCAF8 (DDB1 and CUL4 associated factor 8)
- HES1 (hes family bHLH transcription factor 1)
- SGSH (N-sulfoglucosamine sulfohydrolase)
- ATP6V0C (ATPase H+ transporting V0 subunit c)
- AFAP1 (actin filament associated protein 1)
- HBD (hemoglobin subunit delta)
- STX5 (syntaxin 5)
- ITPR1 (inositol 1,4,5-trisphosphate receptor type 1)
- DAPK1 (death associated protein kinase 1)
- FUCA1 (alpha-L-fucosidase 1)
- MARCHF6 (membrane associated ring-CH-type finger 6)
- TIMP3 (TIMP metallopeptidase inhibitor 3)
- COL16A1 (collagen type XVI alpha 1 chain)
- MPP2 (MAGUK p55 scaffold protein 2)
- RBPMS (RNA binding protein, mRNA processing factor)
- DDR2 (discoidin domain receptor tyrosine kinase 2)
- GUCY1A1 (guanylate cyclase 1 soluble subunit alpha 1)
- GSTM4 (glutathione S-transferase mu 4)
- ATXN1 (ataxin 1)
- ENPP2 (ectonucleotide pyrophosphatase/phosphodiesterase 2)
- RABGGTA (Rab geranylgeranyltransferase subunit alpha)
- TCEAL1 (transcription elongation factor A like 1)
- SPARCL1 (SPARC like 1)
- CCNI (cyclin I)
- IFITM1 (interferon induced transmembrane protein 1)
- ARHGAP1 (Rho GTPase activating protein 1)
- ATP6V0A1 (ATPase H+ transporting V0 subunit a1)
- CX3CL1 (C-X3-C motif chemokine ligand 1)
- ALDH2 (aldehyde dehydrogenase 2 family member)
- SNURF (SNRPN upstream open reading frame)
- SCN1B (sodium voltage-gated channel beta subunit 1)
- PDGFRB (platelet derived growth factor receptor beta)
- HBB (hemoglobin subunit beta)

Study: PMC1273632
